hsa-miR-378g
Homo sapiens, Harmonizome dataset TargetScan Predicted Nonconserved microRNA Targets

Link: http://www.targetscan.org/cgi-bin/targetscan/vert_70/targetscan.cgi?mirg=hsa-miR-378g
Set type: microRNA
Association: target gene-microRNA associations predicted using nonconserved miRNA seed sequences
Measurement: association by computational motif search

Genes (678):
PDE3B, KCTD19, SYCP2, LCN12, PUDP, ASCL4, ALDH3B2, KCNV1, ASXL3, HMHB1, RBM19, NUGGC, DAD1, MCMDC2, PPP1R3F, LONRF3, MXRA5, KDM2B, DPH3P1, ERLIN2, FBXO47, ZMPSTE24, RTRAF, HLA-DRB5, FABP2,
CFAP144, MAN1A2, ME3, TPD52, LIMA1, CD22, CARNMT1, NANP, PTPMT1, MCF2, GP9, CCDC159, DPH3, AQP9, DRC2, MYL12B, CACNA1I, NF2, ANKRD53, ERBIN, CCDC142, CLCNKB, CLCNKA, RHOT1, ARL5A,
MRPL4, ALS2, KLK13, ZDHHC11, AQP4, SLC39A4, SLC16A12, HECA, TNIP1, RETSAT, PLPPR4, CLPS, OLR1, TANC1, PNMA3, KIR2DS1, PRKACG, MFAP1, CHST10, TRNP1, KLHDC7B, DCAF1, PASD1, MCUR1, CD34,
MSANTD4, SEC16A, NBPF14, GPR78, PARVG, CDKAL1, MAFF, NBPF15, MOB3B, GABRR1, ATP5MF-PTCD1, TYRO3, SLC5A9, PDE6G, UQCRC2, SDCBP, ITPKA, DESI2, SYS1, TBC1D28, SACK1G, RAX2, TRPC5, EMC10, ARHGAP27,
GIPC3, DNAJB12, KIR2DS2, LINC02693, SLC13A5, SYN2, NECTIN2, GARIN4, NEK11, PLCH1, HTR2A, MUC15, ZFYVE19, DDX23, PPP6C, KIR3DS1, CYREN, NIT1, UAP1L1, COG4, PTPN5, HMGN2, C22orf23, CLCN2, VWA2,
NT5E, ZFP2, PTCD1, ATOH7, SRXN1, KIR2DS4, ERLIN1, C1orf115, MARCHF10, ADAM12, ADAM19, OSER1, NINJ1, PLA2G15, HDAC6, SMYD1, GCAT, FAM13A, SLC38A12, PPP1R11, TPST1, LEMD2, RABEP1, AKT1, USP11,
DCTN5, LINGO1, EMD, HTR4, PDLIM4, ZNF79, GRK5, TTLL4, TRABD2B, AKAP6, SLC6A2, TMPRSS3, ZNF425, ETV4, NBPF11, CD8A, KIF5C, C16orf82, CYB5R5, HIP1R, NSG2, BTBD7, DIXDC1, RGR, ZC2HC1A,
FNDC3A, AFAP1L1, COLEC11, ZSCAN22, CDH1, RIPOR2, EIF1, P2RX7, DPYSL5, NCAM1, FGFR4, ALDH1A3, ITPKB, TWF2, ZNF764, TMEM45B, PODNL1, PDCD11, OGG1, SOBP, PHF5A, CCDC86, CDC25B, CANX, SFRP1,
TRMT5, ST6GAL1, ZNF14, FANCC, PHLDB1, GDF6, KIF6, RPL28, PDE1C, WDR7, DRC4, TIPE2, ULBP1, HAAO, CAMSAP1, KLHL30, PPIF, GJA3, KLRK1, KLRC4-KLRK1, RALGPS2, PAGR1, SLC2A8, APOBEC3D, MITF,
STMN1, NXNL1, GPR39, TNFSF14, PLA2G2D, LSM2, HPS4, FKBP8, ADCYAP1, TUSC3, HLA-DOA, S1PR5, SNRNP200, SKA3, SMIM12, ADAMTSL1, PIF1, DNAJB7, ARMC5, MS4A10, KLLN, THSD4, HCFC2, EFCAB12, TMPRSS6,
PTS, SH2B3, SLC12A3, RNF24, WNT10A, CPTP, RCN3, DAPK2, B4GALNT1, NME4, MIEF2, PBOV1, BTN3A2, C3orf18, FGD3, FAM53B, LRRC8A, WDR89, GCOM1, LILRB4, TRIM11, YDJC, SH2D5, AP1M2, CABP5,
CCDC3, NIPAL1, KDM8, ERBB3, PYCR1, SELENOS, KAT8, GPIHBP1, ADM2, HM13, LYRM2, SLX4, TNK1, FAM229B, FAM174C, SPEF1, RASSF10, SLC25A44, C20orf203, TFR2, SPCS1, HRK, CEACAM5, ATG9B, TMPRSS4,
PIBF1, FOSL1, HABP2, U2SURP, GINS4, ANGPT2, UMODL1, BTRC, RNF40, ABHD14B, NWD2, PPP3R2, CDH3, NXPH2, WDR86, ZFR2, DSN1, AUTS2, BDH1, CRABP2, HSD17B14, LMX1A, SP100, RBM22, KLK2,
LHPP, ADGRL1, SPTLC1, CTSF, RPRD1A, CDH22, OPA3, AFG3L2, SEC31B, CSRNP1, BTNL3, ISYNA1, TMEM215, REXO1, THNSL1, SLC35F5, MRPS10, BICD2, FBLN5, ZNF341, NT5C2, HSPA4, MAP3K3, MGLL, OSTM1,
PTPN7, CALR, TNKS2, CAVIN1, UBIAD1, GPATCH1, SUSD4, RBMX2, PPP6R2, ZMYM6, PPP1R13B, CDK19, GRID2IP, TAF9B, PKD1L2, ATRAID, ASB16-AS1, NTN1, ALOXE3, RSBN1, COMMD9, COL4A6, PKM, FBXL9P, BTN2A1,
POLR1A, BUB3, P2RY8, LOC100287036, RUNX2, RGS16, MAL2, CPPED1, ADK, COXFA4L2, MUC13, FOXI1, TBPL2, ZNF433, RFXAP, KCMF1, MICAL3, GARIN6, CARINH, LIX1, MRTO4, JPH2, FRMD6, SCARA3, AKAP19,
RNF43, MAPK8IP3, DNAAF3, MARVELD1, CCDC88C, PYROXD1, FERRY3, DIP2A, SLC37A2, RIC3, EMC4, ZCCHC3, ABT1, GEMIN4, MYO1D, AGBL5, SCAMP5, THRB, RSL24D1, CABIN1, TRAF1, AQP6, MEIS1, ZBTB7C, ZNF410,
LARGE1, TJAP1, CBX2, IQSEC3, NR4A1, COTL1, RPS10-NUDT3, GP5, CUX1, SLC13A3, DRD1, IER2, AAGAB, FCGR3A, TBC1D12, CCDC71, PATZ1, CCDC144A, NKD1, GCH1, CCDC117, COL9A3, H2AZ2, FGF1, TMPRSS13,
AZIN1, MEGF8, EFCC1, PLXND1, SFMBT1, RBM43, PER1, COL26A1, GBA1, SLC24A4, CSDC2, GATC, C6, CD300LG, SIAE, SLC35F6, TRMT13, NAPB, NUDT3, POU2F3, CD300LD-AS1, ZNF625, ZNF485, ARL2BP, ZNF780A,
STK26, NUP62, ZNF445, PLEKHG4B, IGSF22, NKAIN1, CAPN6, SYT6, SLC17A5, GPR132, PLEKHA6, KCTD20, TMEM130, RAB5A, ATXN7, CHI3L1, ALKBH8, OAS2, CBLN3, EPHA8, MCHR1, MRRF, ULK4, CMTR1, CRCT1,
SLC25A20, ZNF385C, BARD1, PWWP2A, TNFSF15, TTC38, SLCO4C1, ZNF346, CX3CR1, GTF2F1, SPECC1, POFUT1, ZNF200, TBC1D25, FCGR3B, MYLK, ENG, RPS6KA2, RUFY3, TRIM68, TRPV1, PDE7A, GATD1, AMACR, TNFRSF14,
RHOBTB2, NBPF3, SLC9A9, MTERF1, FBLN1, GRB2, DOK3, YTHDF3, P3H2, PPIP5K2, WNT2, SPARC, TMEM106A, SF3A3, STK32A, CRAMP1, SDC1, CPN2, CPLX2, GSTZ1, PLEKHH1, STYX, ELAPOR2, NDP, KCND2,
GDE1, TIMM8A, RALB, ENTREP2, PLCE1, SEM1, PLXDC2, IRAK4, ZNF362, MYBPC1, RASL10B, PIGM, DCLK1, MLH3, PHC1, CCL22, GNL3L, TMEM176B, CST9, TREM2, TTYH2, BCAN, MAVS, ADCY2, MAP2K5,
PAM, ARRDC3, TMTC1, ADCY7, TSPAN11, LHFPL4, ZNF517, CD302, RAB27A, LY75-CD302, PDYN, HSD17B10, RCBTB1, SMAD6, CD96, KHNYN, SOX1, PPIP5K1, WNT4, PRCC, APLNR, C17orf58, CEP128, AQP3, TPI1,
PRDX6, SUCO, OSR2, CCSAP, FLT1, GM2A, ABCB9, SH3PXD2B, SLC17A8, RAB11FIP5, SCN4A, NOS1AP, SFXN5, FAM153CP, SLITRK1, SLC8A1, ITPRID1, ALPK3, ARHGEF10L, CCDC28A, IFFO2, RIMS4, HOXA13, MUC5B, HOXB7,
MIA, POLR1C, PRKAR2A, KIF1B, MXI1, UBQLN4, GON4L, FKBP1A, SPRY3, FMO5, CENPBD1P, RNF144B, DCAF4, CCDC80, SLC1A3, FAM222B, ROBO3, ZNF394, PTGIS, STARD9, ENY2, GPKOW, SNAP47, ACP1, ATP1B2,
MRPL43, KLHL27, SLC16A7, NGB, BPNT2, HLA-DQA1, ECE2, HS3ST2, CPE, SLC22A15, LMOD1, OPTN, ACACA, SPRYD3, ENPP3, MED12L, CLDND1, ATMIN, HNF1B, TOMM5, ZNF132, PAX3, SFMBT2, PIK3R6, ASCC3,
YTHDF1, GLI2, PTPRF
